autosomal recessive primary microcephaly
Rattus norvegicus, Alliance of Genome Resources disease annotations

A primary microcephaly characterized by microcephaly present at birth, where the brain is small but has normal architecture, and nonprogressive mental retardation that has material basis in an autosomal recessive mutation.

Identifier: DOID:0070296
Synonyms: MCPH; microcephalia vera; microcephaly vera; primary hereditary microcephaly; true microcephaly
Parent terms: is a autosomal recessive disease; is a primary microcephaly
Child terms with annotated genes: primary autosomal recessive microcephaly 20 (1); primary autosomal recessive microcephaly 21 (1); primary autosomal recessive microcephaly 22 (1); primary autosomal recessive microcephaly 23 (1); primary autosomal recessive microcephaly 24 (1); primary autosomal recessive microcephaly 25 (1); primary autosomal recessive microcephaly 28 (1); primary autosomal recessive microcephaly 29 (1); primary autosomal recessive microcephaly 30 (1); primary autosomal recessive microcephaly 31 (1); primary autosomal recessive microcephaly 15 (1); primary autosomal recessive microcephaly 7 (1); primary autosomal recessive microcephaly 14 (1); primary autosomal recessive microcephaly 5 (1); primary autosomal recessive microcephaly 19 (1); primary autosomal recessive microcephaly 8 (1); primary autosomal recessive microcephaly 13 (1); primary autosomal recessive microcephaly 12 (1); primary autosomal recessive microcephaly 1 (1); primary autosomal recessive microcephaly 3 (1); primary autosomal recessive microcephaly 11 (1); primary autosomal recessive microcephaly 17 (1); primary autosomal recessive microcephaly 16 (1); primary autosomal recessive microcephaly 6 (2); primary autosomal recessive microcephaly 4 (1); primary autosomal recessive microcephaly 9 (1); primary autosomal recessive microcephaly 2 with or without cortical malformations (2); primary autosomal recessive microcephaly 10 (1)
Evidence codes: IEA electronic annotation

Associated genes (6):
- Aspm (assembly factor for spindle microtubules): implicated via orthology, IEA based on ASPM (Hsa)
- Cpap (centrosome assembly and centriole elongation protein): implicated via orthology, IEA based on CPAP (Hsa)
- Dync1i2 (dynein cytoplasmic 1 intermediate chain 2): implicated via orthology, IEA based on dync1i2a (Dre)
- Knl1 (kinetochore scaffold 1): implicated via orthology, IEA based on KNL1 (Hsa)
- Mcph1 (microcephalin 1): implicated via orthology, IEA based on MCPH1 (Hsa)
- Wdr62 (WD repeat domain 62): implicated via orthology, IEA based on WDR62 (Hsa)

Further genes annotated to more specific terms (25):
Ncapd3, Mfsd2a, Cep152, Tcp10b, Kif14, Nup37, Copb2, Cit, Cdk5rap2, Cenpe, Zfp335, Phc1, Rrp7a, Trappc14, Bub1, Cdk4, Stil, Sass6, Ncapd2, Ankle2, Mapkbp1, Pdcd6ip, Cep135, Ncaph, Cdk6
